Gene list: Underweight
Species: Homo sapiens
Database: Enrichr library DisGeNET
Set type: genes associated with a disease
Resource: https://www.disgenet.org

Genes (33):
- AMPD2 (adenosine monophosphate deaminase 2)
- ANKLE2 (ankyrin repeat and LEM domain containing 2)
- ASPNAT (aspartate N-acetyltransferase)
- ATP6V1E1 (ATPase H+ transporting V1 subunit E1)
- B3GALT6 (beta-1,3-galactosyltransferase 6)
- B3GLCT (beta 3-glucosyltransferase)
- CASK (calcium/calmodulin dependent serine protein kinase)
- CDC45 (cell division cycle 45)
- CKAP2L (cytoskeleton associated protein 2L)
- CPAP (centrosome assembly and centriole elongation protein)
- DPP6 (dipeptidyl peptidase like 6)
- GBA1 (glucosylceramidase beta 1)
- GHSR (growth hormone secretagogue receptor)
- IFIH1 (interferon induced with helicase C domain 1)
- IGF1 (insulin like growth factor 1)
- IGF1R (insulin like growth factor 1 receptor)
- IGF2 (insulin like growth factor 2)
- KDM6A (lysine demethylase 6A)
- LARP7 (La ribonucleoprotein 7, transcriptional regulator)
- MCM9 (minichromosome maintenance 9 homologous recombination repair factor)
- MED12 (mediator complex subunit 12)
- NFIX (nuclear factor I X)
- PCLO (piccolo presynaptic cytomatrix protein)
- PEX19 (peroxisomal biogenesis factor 19)
- PEX5 (peroxisomal biogenesis factor 5)
- RAB33B (RAB33B, member RAS oncogene family)
- RIN2 (Ras and Rab interactor 2)
- RPS6KA3 (ribosomal protein S6 kinase A3)
- SAMD9 (sterile alpha motif domain containing 9)
- SLC9A6 (solute carrier family 9 member A6)
- SPRTN (SprT-like N-terminal domain)
- TBL1XR1 (TBL1X/Y related 1)
- YY1AP1 (YY1 associated protein 1)
